# autosomal dominant distal hereditary motor neuronopathy 13

Organism: Homo sapiens
Source: Rat Genome Database disease ontology annotations
Evidence codes: IAGP association of genotype and phenotype

An autosomal dominant distal hereditary motor neuronopathy that is characterized by distal muscle weakness and atrophy affecting both the upper and lower limbs, resulting in difficulty walking and poor fine hand motor skills and that has material basis in heterozygous mutation in the BSCL2 gene on chromosome 11q12.

Genes annotated directly (1):
- BSCL2 (BSCL2 lipid droplet biogenesis associated, seipin): IAGP from OMIM

Identifier: DOID:0081401
Synonyms: DHMN5C; DHMN VC; distal hereditary motor neuronopathy, Harding type VC; Distal Hereditary Motor Neuronopathy Type 5C; distal hereditary motor neuronopathy type VC; distal hereditary motor neuropathy, Harding type VC
Parent terms: is a autosomal dominant distal hereditary motor neuronopathy
